Organism: Mus musculus
Source: miEAA, miRWalk Pathways mature

microRNAs (3):
- mmu-miR-124-3p
- mmu-miR-24-3p
- mmu-miR-425-5p

microRNA set: P05915 Opioid proenkephalin pathway
